# PMC7875385-pgen.1008540.s022.xlsx-AR ChEA-Genes Differentially Expressed With MED19 Overexpression In The Presence Of Androgens That Are AR Targets From ChEA Analysis AR

Organism: Homo sapiens
Source: Enrichr library Rummagene transcription factors
Set type: gene sets mined from supplementary tables of open-access papers
Resource: https://rummagene.com/

Genes (81):
DSC3 FAR2 PXDN NTNG1 PTPN21 IGF1 CCDC141 ATRNL1 DOCK8 DCLK2 REP15 DNAH6 SLC38A4 PITPNC1 HGD LAMA1 IRS2 RALYL TAFA2 BLNK DSEL SYT4 ELOVL7 JAG1 GRIK1
GNAI1 SORBS2 DPP4 ATP1B1 RIMS1 PPM1A SOX9 SLC16A7 ST3GAL5 PRKAR2B IQGAP2 KALRN MAST4 THBS1 NRG3 GPR158 AKAP6 BARD1 MMP16 SLC1A1 ZNF385B ERO1B AGBL3 ADCY1 ADAM7
CRIM1 RASAL2 DNASE2B RELN LRRTM4 EML5 ENOX1 TNS3 EPHA5 ID4 SPRED1 PBX1 WNT5A SQOR SPOCK1 SBK1 TLN2 AKAP12 LPAR3 ADAMTS15 PELI2 GLDC FN1 MYO1B CYRIA
GAB1 ANKRD29 PRKAA2 THSD7A VASH1 SDK1

Study: PMC7875385
